Organism: Canis lupus familiaris
Source: miRDB v6.0
Method: targets predicted by MirTarget, scored from 50 to 100; a score above 80 is most likely real

Predicted targets, score 80 to 90 (57):
- AKAP12 (A-kinase anchoring protein 12)
- ARHGAP31 (Rho GTPase activating protein 31)
- ARHGAP5 (Rho GTPase activating protein 5)
- BCKDHA (branched chain keto acid dehydrogenase E1 subunit alpha)
- C32H4orf17 (chromosome 32 C4orf17 homolog)
- CDC14A (cell division cycle 14A)
- CEP170 (centrosomal protein 170)
- CHD6 (chromodomain helicase DNA binding protein 6)
- CLDN11 (claudin 11)
- CTDSPL2 (CTD small phosphatase like 2)
- CUL4B (cullin 4B)
- DNTTIP2 (deoxynucleotidyltransferase terminal interacting protein 2)
- FAM107B (family with sequence similarity 107 member B)
- FASTKD4 (FASTK mitochondrial RNA regulator 4)
- FBXO45 (F-box protein 45)
- FBXW7 (F-box and WD repeat domain containing 7)
- FMR1 (Fragile X messenger ribonucleoprotein 1)
- GATB (glutamyl-tRNA amidotransferase subunit B)
- GTF2E2 (general transcription factor IIE subunit 2)
- H2AZ2 (H2A.Z variant histone 2)
- HIBADH (3-hydroxyisobutyrate dehydrogenase)
- HRH1 (histamine receptor H1)
- HSDL1 (hydroxysteroid dehydrogenase like 1)
- ITPKB (inositol-trisphosphate 3-kinase B)
- KLF10 (KLF transcription factor 10)
- LAMP2 (lysosomal associated membrane protein 2)
- LYN (LYN proto-oncogene, Src family tyrosine kinase)
- MLIP (muscular LMNA interacting protein)
- NDST3 (N-deacetylase and N-sulfotransferase 3)
- NEMP1 (nuclear envelope integral membrane protein 1)
- NMB (neuromedin B)
- NT5C3A (5'-nucleotidase, cytosolic IIIA)
- NUCLEOLIN (nucleolin multifunctional protein)
- NUDC (nuclear distribution C, dynein complex regulator)
- PAIP2 (poly(A) binding protein interacting protein 2)
- PRICKLE2 (prickle planar cell polarity protein 2)
- PUS10 (pseudouridine synthase 10)
- RAB38 (RAB38, member RAS oncogene family)
- RAD51AP2 (RAD51 associated protein 2)
- RSF1 (remodeling and spacing factor 1)
- SAMTOR (S-adenosylmethionine sensor upstream of mTORC1)
- SCG3 (secretogranin III)
- SEC24B (SEC24 homolog B, COPII coat complex component)
- SEPHS1 (selenophosphate synthetase 1)
- SLAIN2 (SLAIN motif family member 2)
- SLC12A2 (solute carrier family 12 member 2)
- SUMO2 (small ubiquitin like modifier 2)
- TCEA1 (transcription elongation factor A1)
- TMEM43 (transmembrane protein 43)
- TMX3 (thioredoxin related transmembrane protein 3)
- TRA2B (transformer 2 beta homolog)
- TRAPPC6B (trafficking protein particle complex subunit 6B)
- TSC22D2 (TSC22 domain family member 2)
- USP25 (ubiquitin specific peptidase 25)
- XPO4 (exportin 4)
- ZFHX3 (zinc finger homeobox 3)
- ZNF790 (zinc finger protein 790)

Predicted targets, score 90 to 100 (26):
HOOK3, LUC7L3, KIAA1217, FSCN3, NFAT5, LINGO2, CDK20, HBEGF, KRT25, NWD2, BICD2, NUP155, CLASP2, KHDRBS2, CLOCK, DLAT, SGCE, LOC100686484, SNAP91, EPC2, ARK2N, HSPA4L, OSTM1, BNIP2, MID1IP1,
CBLN2

Transcript models since retired from RefSeq, score 80 or more (133):
- XM_003433553
- XM_005619490
- XM_005620161
- XM_005620758
- XM_005620759
- XM_005620767
- XM_005620768
- XM_005621023
- XM_005623314
- XM_005623742
- XM_005626700
- XM_005627014
- XM_005627015
- XM_005628242
- XM_005628243
- XM_005628244
- XM_005628821
- XM_005628822
- XM_005629338
- XM_005629339
- XM_005630992
- XM_005630993
- XM_005631824
- XM_005631866
- XM_005631982
- XM_005632156
- XM_005634187
- XM_005634188
- XM_005634190
- XM_005634191
- XM_005634192
- XM_005634193
- XM_005634194
- XM_005634195
- XM_005635070
- XM_005635073
- XM_005635278
- XM_005636119
- XM_005636120
- XM_005637805
- XM_005638358
- XM_005638360
- XM_005641159
- XM_005641246
- XM_014106498
- XM_014106612
- XM_014106613
- XM_014106614
- XM_014107016
- XM_014107399
- XM_014107400
- XM_014107455
- XM_014107587
- XM_014108583
- XM_014108951
- XM_014110162
- XM_014110282
- XM_014111549
- XM_014111664
- XM_014111918
- XM_014111919
- XM_014113183
- XM_014113665
- XM_014113666
- XM_014114043
- XM_014114044
- XM_014114045
- XM_014114046
- XM_014114047
- XM_014114202
- XM_014114457
- XM_014115237
- XM_014115238
- XM_014115239
- XM_014115243
- XM_014115244
- XM_014115764
- XM_014115834
- XM_014116127
- XM_014116128
- XM_014116129
- XM_014116657
- XM_014117550
- XM_014117551
- XM_014117799
- XM_014117800
- XM_014117801
- XM_014117802
- XM_014117803
- XM_014117804
- XM_014117805
- XM_014117806
- XM_014118016
- XM_014118017
- XM_014118018
- XM_014118019
- XM_014118809
- XM_014118810
- XM_014118812
- XM_014118836
- XM_014119428
- XM_014119429
- XM_014119430
- XM_014119431
- XM_014120046
- XM_014120694
- XM_014120695
- XM_014120800
- XM_014121726
- XM_014121728
- XM_014121733
- XM_014121740
- XM_014121742
- XM_014121754
- XM_014121757
- XM_014121938
- XM_014122014
- XM_014122200
- XM_014122522
- XM_533391
- XM_536601
- XM_537972
- XM_540396
- XM_540397
- XM_541213
- XM_541888
- XM_544702
- XM_546946
- XM_843366
- XM_848173
- XM_849613
- XM_859725
- XM_859741

microRNA: cfa-miR-194
